Organism: Homo sapiens
Source: Harmonizome dataset TargetScan Predicted Nonconserved microRNA Targets
Set type: microRNA
Association: target gene-microRNA associations predicted using nonconserved miRNA seed sequences
Measurement: association by computational motif search

Genes (585):
MYO18A, SENP1, EIF4G3, PRORP, PDCD2, IRAK4, LINC03042, TCP11L1, CDCA8, PSIP1, POLH, SYNPO2, OAS1, APTX, GALNT12, FOXC1, TRAPPC8, WDR33, NCOR1, KRT1, TSGA10, RPUSD4, MUTYH, ASTN1, TRIP13,
ZNF853, CEP250, IL22RA2, TDO2, AFG1L, NKRF, CES2, NEK11, INSYN2B, FAM90A1, GPR45, APCDD1L, BTN3A2, GRHL2, MKRN1, TMED5, DUSP3, CEBPE, SNED1, SORCS1, ZNF677, FAM153A, OR13A1, GNPAT, COL4A2,
PRKAG3, HK3, ZXDC, CHST15, TYROBP, KCTD7, PBX1, FAM90A7, RPL37, FLAD1, AMER1, PROM2, HPS1, DIO1, CYP4B1, UPK3BL1, EDC4, TRIR, APMAP, NFRKB, PIPOX, GPX3, SLPI, CAPZB, PPP1R3F,
ZC3H8, HENMT1, TMEM62, COPS7A, EEF1AKMT3, ATPAF2, SLC10A2, ZNF286A, ZNF286B, FMOD, CARD14, LGALSL, BPIFB4, CIRBP, ADAT2, SNX19, CCDC43, USP48, CRX, LYRM2, NPAS1, TBC1D26, ADGRF2P, ARGFX, ARMC5,
NHERF1, ATAT1, ATOSB, RIMBP3B, LAS1L, RAB1B, MRPL43, RIMBP3C, HROB, APOL4, FBXO10, EPB41L5, ENO2, PIGZ, FBH1, CT45A5, CLEC4M, FAM153CP, HOXD8, MARK3, SLC25A36, GPSM3, AP5B1, PADI1, ZNF469,
ARHGAP26, CCDC169-SOHLH2, SP7, MRPL40, GZF1, GNA12, PRF1, GINS1, CYTH4, ATP1B2, PROK1, ARHGAP31, LOC401052, POTEF, SOHLH2, SH2D6, OLIG2, PLD6, SLC25A44, UTP15, PRSS50, APOL2, TERT, APOL1, CIAO1,
LRRFIP1, NLRP12, CS, PI4KB, DPYSL3, CLVS1, SPATA31D3, ARHGEF33, CDHR1, CHRNG, VPS52, ATAD3A, JAKMIP3, PAK1IP1, HLA-DQB1, BST2, CFAP53, SPATA31D4, SEMA4A, SLC35F6, PRR23B, SHISAL1, SLN, SMOC2, RABEP2,
TRNP1, RIN3, KIAA1755, DCHS1, NAV1, FAM156B, GARIN1B, FAM156A, STX6, LRRC20, GIMAP5, POLR2J3, UBIAD1, SMDT1, CNOT11, CTIF, MRO, KLF6, GIMAP1-GIMAP5, MUC1, TMEM101, MRPL49, SACK1A, HRCT1, HLA-DOB,
NHLRC4, TSC1, BAGE, E2F7, GGACT, SLC26A10P, CDK18, TMEM201, ZFYVE27, PADI2, ANKS1B, GATB, AWAT2, KIF21B, HSBP1, EPHA10, CRHR2, COL18A1, DTX1, SLC13A3, RNMT, CANT1, TREML2, HSPA9, RBP5,
FAM228A, TGFA, LITAF, NFKBIE, TMC6, FDX2, LAMC2, ASB7, RGS9BP, TADA1, EEF2, CSRP1, PLEKHG4B, ADPGK, MYO1H, BCKDK, TTC24, PHF13, SFRP4, RFC1, UQCR11, MTURN, LAPTM4A, C20orf202, HUS1B,
SLC6A17, AGTRAP, SOX7, OTUD7B, GGA3, DDTL, SDHAF1, WDR81, EMP1, SPDEF, ZBTB8B, UBXN1, ZSWIM3, MYCL, GABRA5, RHOBTB2, BCAS1, IP6K2, ITPKC, HIP1, ZKSCAN1, GATD1, MASP1, ASB5, FIZ1,
GSTM3, FYB1, PABIR3, MUC5B, CALU, GLYATL3, TPM3, AIFM1, SFT2D3, MITF, SDSL, DHRS4L2, KIF18A, MBTPS2, MRPL35, ZNF322, TENT5D, CACNA1E, ELOB, IL1R1, UBE2K, TBATA, OSGIN1, RNF10, CMBL,
ACP7, KRTAP6-3, OR4M2, MTFR1, ATP10D, SPMIP5, POLE, CLUH, PSMD9, HGH1, NEFL, ZNF384, FBXO30, VAPA, KANK2, BAIAP2L2, GRAMD2A, CARNS1, HDAC7, COMTD1, EPHB1, FAM117A, RBM12B, EGR2, KLHL12,
SPATA2L, RAB27B, MBP, WNT4, CHID1, GIPC3, UBE2G1, SLC35F1, PEX6, SYNDIG1, NANOS2, ZNF98, SFTPA2, ZNF44, CACNA2D2, EPHB2, ZNF732, HEXIM1, CNTNAP5, GOLGB1, UNC13B, CCDC88B, ATP6AP2, ATP5IF1, NF2,
ARL15, MAPK11, TNNI1, MYRF, DISC1, FAM217B, NAA40, FLT4, ETFRF1, PLA2G15, CSRNP1, LEF1, NKD1, POLR1A, C16orf90, B3GNT9, MYO19, SRGAP3, C3orf18, C11orf21, DMAC1, HEPACAM, FBXL8, MAPRE1, MMP14,
GSTCD, FAAP100, RASSF1, KRTAP5-2, CHRNA7, PHF19, SEPTIN6, LRRC8E, TRIM6, PLCG1, ZNF33A, DENND1B, ADD2, TMLHE, TSTD3P, AJUBA, TRMT61A, ATP6V0A1, MKNK2, C1QTNF7, MEGF8, MRE11, STAG3L3, GCSAML, GPI,
POLR2J2, STC1, PDE1B, ICOS, METTL16, MRS2, TMEM165, PBX3, SLC30A2, SIGLEC1, HCP5, MTSS2, STAG3L2, MRPL50, ZNF549, FUNDC2, ZXDB, HECW1, FUT5, PAX1, S100G, USP2, PTGFRN, GOLGA3, ATP6AP1,
CHMP7, PPP1CB, UBAP1, UBE2R2, RIC3, NSD2, RALGPS1, MDGA1, ENTR1, CAPZA2, ANKRD28, GLIS3, F11R, ZNF3, KRT76, MVB12B, TMEM117, TPP1, UPB1, SMC2, NRBP2, MGAT3, TRMT10B, POFUT2, PPP6R2,
PGAP6, MYOZ3, KRT74, VENTX, ABCA5, MATR3, BPIFB2, DNAJA2, UTRN, C9orf163, TSPOAP1, ITGA6, CLRN3, DPP4, FAXC, PLCD3, GRAP, IGF2BP2, NAIP, SEMA3G, OPRM1, ABCC1, LAMB3, CASQ1, EIF1AD,
SLC45A3, SLC24A3, KCNE1, RAB11FIP5, WNT3A, GRID1, EVA1B, EMILIN3, CXCR1, NRIP2, SH3GLB1, SALL2, DCAF8, CLEC12B, ARHGAP19, RNFT2, SMARCD1, ZSWIM7, DMRT3, NSG2, SCUBE3, HCFC2, CDC25C, PTPN3, GABRE,
DTL, RNF181, DHCR7, ANAPC11, SMC5, BTBD9, EFHC1, PFKFB4, CYP27A1, THSD4, TEX19, CCNP, ZNF768, ASPRV1, CRYBA2, CTCF, CEP41, R3HDM4, PRIMA1, SPOP, RMP64, NMT2, MAB21L2, OPHN1, CALM3,
TCF7, TSC22D2, SUSD1, PDE1C, MSX1, COL20A1, SLC22A14, HGS, NEMP1, ARB2A, PDXP, SEZ6, PPL, GTF2H5, ZNF492, ADORA1, LRRC27, SLC35C1, FAM86C1P, MYADM, NLRC3, CTAGE1, FKBP6, VPS13A, CNGB1,
ITGB3, ELP5, CRADD, NKAIN1, PPHLN1, JMJD6, KIF4A, DTNA, CACNB1, SORT1, ANKRD22, FNBP1, PNMA8A, SIX5, TXLNG, FEZ1, MPRIP, MBD1, SGSM2, PCGF2, HEPHL1, TTC3, SHOX, MME, PUM2,
INPP5F, ANXA6, EEF2KMT, ZNF407, ACAP2, GPRASP2, ARMCX5-GPRASP2, ADORA2A, KDM5C, DTX4

Gene set: hsa-miR-4518
Link: http://www.targetscan.org/cgi-bin/targetscan/vert_70/targetscan.cgi?mirg=hsa-miR-4518
